Organism: Canis lupus familiaris
Source: Gene Ontology annotations
Aspect: biological process
Evidence codes: IEA electronic annotation

Genes annotated directly (2):
- ID2 (inhibitor of DNA binding 2): involved in, IEA
- SOX17 (SRY-box transcription factor 17): involved in, IEA

GO term: endodermal digestive tract morphogenesis
The process in which the anatomical structures of the endodermal digestive tract are generated and organized. The endodermal digestive tract includes those portions of the digestive tract that are derived from endoderm.
Identifier: GO:0061031
Parent terms: is a digestive tract morphogenesis
